retinol dehydrogenase activity
Homo sapiens, Harmonizome dataset GO Molecular Function Annotations

Catalysis of the reaction: retinol + NAD+ = retinal + NADH + H+. (Gene Ontology, GO_0004745)

Link: http://amigo.geneontology.org/amigo/term/GO:0004745
Set type: molecular function
Association: gene-molecular function associations from curated gene annotations
Measurement: association by literature curation

Genes (16):
ADH4 ADH7 AKR1C3 BMP2 DHRS3 DHRS7C DHRS9 HSD17B6 RDH10 RDH11 RDH12 RDH16 RDH5 RDH8 SDR16C5 SDR9C7
